# Pias4 (protein inhibitor of activated STAT 4)

Organism: Mus musculus
Source: TFLink, small- and large-scale evidence

Targets (1):
Ccl20
